PMC4595011-pgen.1005555.s001.xlsx-BPTF DOWN-regulated-Ensembl Gene Id
Homo sapiens, Enrichr library Rummagene signatures

Study: PMC4595011
Set type: gene sets mined from supplementary tables of open-access papers
Resource: https://rummagene.com/

Labelled down (417):
PYY, MCAM, LPL, CD79B, NEDD4, RRAGD, PRDM7, THSD7A, PIK3R3, NCK2, GPR45, SFXN4, BZW2, WNT10B, FBXO33, SCGB3A2, MLH3, RXRG, ZCCHC17, INPP5F, PERM1, TGOLN2, EGR2, MELTF, OPHN1,
OLFM1, PTCRA, LDHA, RBPMS2, ZNF654, TFEB, MERTK, ECM1, PFDN4, MFAP2, KLF15, PLCL1, PYY3, ADAMTS4, RABL6, CAB39L, KIAA0232, REV3L, CCNE2, CEP350, ADD3, MTHFD2, HOXA10, MPZ, HLA-DMA,
GTSE1, S100A16, ACSL3, RHPN2P1, TP53I11, TGFB2, TRPM6, ABHD12B, ZNF880, AMZ1, UHMK1, NCEH1, TBC1D14, GAS7, PROCR, ITGA7, RGS7, GOLGA4, ITIH5, PLCB1, RNF125, PLP1, SPRR2B, SSX2IP, RORB,
CES3, SPOPL, PAIP2, BCL2A1, PPARGC1A, TNS1, SHLD2, PCSK9, ATP12A, TMCC3, TMED8, FARP2, APOLD1, SEL1L3, VPS25, TOP2A, HPS5, RAB8B, RRM2B, NCAPH, IGF1, GALNT3, TPPP3, HMGB2, POLE4,
LONRF2, CD68, GRK3, ASPM, TNS3, ATG4C, ATP7A, HOOK1, SLC9A6, SOX8, SHB, SOX6, HOOK3, DDX3Y, OSBPL8, BOLA3, CBR3, DACT3, EIF5B, SLCO5A1, CSF1, FGF14, COL19A1, TNFRSF10C, ZDHHC20,
CSF2RA, FYB1, ISG20, PI15, LGALS1, SMAD9, TOP2B, BAZ1A, TDRD7, SLC5A4, FUOM, MMP8, NFIB, CITED1, TMEM38B, ZCCHC9, TMOD1, LSM1, BHLHE40, PBRM1, TATDN3, ELOA, HMMR, STARD10, HHLA1,
PHYHIP, CD2AP, CYGB, NEMP2, CD22, ZHX1, SPRR2D, CALM1, SPRR2E, NCAPG, FCRLA, HAS2, SPEF2, UBN1, SUZ12, CSPG4, DNAJC22, FRYL, VPS33A, ZNF365, EVI2A, VWA1, SYT13, RNF19A, RGS17,
KAT2B, ERGIC2, CDCA2, SCAPER, ARHGEF39, TGM2, SLC19A2, SLAIN1, PAFAH1B2, ARHGAP31, EIF4E3, SDC3, ADCY1, DEPDC1, DUSP6, PRKCH, ACSL5, ARHGAP18, SORBS1, RAPGEF5, TMX4, TM4SF1, TRPV2, ST6GALNAC1, SPRR2A,
IRF4, RPS6KC1, SVIP, TDG, ASIP, ZC3H11A, SLC67A1, PRSS33, SLC22A17, S100B, SPAG1, EBF1, NPM1, DUSP15, NES, HPDL, UQCRB, IGSF8, LGI3, ARHGAP42, TGM5, TRUB1, GEM, IER5, FKBP5,
JAKMIP2, CARD14, EIF1AY, COL9A1, FOS, SLC5A9, SOD3, FGF2, SCML4, UBAP1L, KBTBD8, PLAC1, DYNC2LI1, GTF3C6, STX11, LDHD, TNFRSF10A, ZNF367, SERPINE2, PTGDS, NR5A2, COX7B, APOC1, DRC4, DHRS2,
FAM169A, PSMA7, ABCD1, CEP97, ERFE, FSD1, STC1, ATP2B4, CFAP61, HR, PDE3B, LDB3, TACC1, TRIM23, RHPN2, LYSMD2, CDC42, RDX, CNTRL, KDELR1, ENO2, DOK3, IFT57, NAV1, GPD2,
NR4A3, PHLDA2, KCNG3, NRBF2, EEA1, HEATR3, CPT1C, CEP290, FCGR2C, APOD, PLCB2, EGR3, CKAP2L, CROCC, GPC5, S100A1, PLLP, TP53BP2, YPEL4, PKD1L1, RPS6KA3, ZNF697, LAMC3, VPS37B, PRDM9,
TRAK2, COX17, RBBP8, OSBPL10, WSB2, GPHN, DYNLT3, SLAMF9, SPRR2G, KIF5B, BPTF, LUC7L3, FCGR2A, GNG10, NAP1L5, CLSPN, CAST, HYAL1, AIM2, RNF19B, ATAD2, USP1, FRK, SHISA2, STARD3NL,
AIDA, PIR, PER3, RHCE, SHCBP1, NKAIN4, BMS1, DPEP1, NEK7, GXYLT1, TM4SF19, HIPK2, KIF14, CAMKK1, HLA-DMB, FABP7, ZC3H11B, CHD4, MAT1A, OASL, SGTB, CNDP1, AZGP1, ALDOC, GJB1,
E2F8, CPN1, SGMS2, MYO3B, GABRP, PPTC7, BCAR3, SHTN1, IREB2, FGD4, SEMA3G, EIF1AX, SPRR2F, MYO5C, TTC8, DDI2, HOGA1, ETV4, RALBP1, ATP6V0A4, C1R, SWAP70, OSGIN1, IFI35, ABCA13,
HES1, FAM241B, TMF1, ITGAX, SELENBP1, DYNLT2B, EBF3, NFKBIZ, TNFRSF11A, UCN2, ACADSB, FCGR2B, GRPR, N4BP2, GHR, EGR1, TNFRSF10D, SLC25A30, TNFRSF10B, FMN1, RHD, KCNJ10, UBE3A, TLCD4, BNIP3L,
SPTY2D1, CHIC1, CYB5R2, IL6R, RGS10, BIRC7, MYO7A, DIPK1B, ZNF648, NRAP, C1S, CHAF1B, CACNA1D, CEP63, RASSF3, SH3PXD2B, TBC1D16
